Organism: Homo sapiens
Source: GenCC gene-disease validity submissions

Genes (1):
- PRORP (protein only RNase P catalytic subunit): moderate (autosomal recessive, Ambry Genetics); strong (autosomal recessive, PanelApp Australia) PMID:34715011

Disease: combined oxidative phosphorylation deficiency 54
Identifier: MONDO:0030543
